# syndactyly type 1

Organism: Homo sapiens
Source: Rat Genome Database disease ontology annotations
Evidence codes: IAGP association of genotype and phenotype

A syndactyly characterized by complete or partial webbing between the third and fourth fingers and/or the second and third toes that has material basis in heterozygous duplication of a region of chromosome 2q34-q36.

Genes annotated directly (2):
- IHH (Indian hedgehog signaling molecule): IAGP PMID:21167467
- NHEJ1 (non-homologous end joining factor 1): IAGP from ClinVar

Identifier: DOID:0111816
Synonyms: CHROMOSOME 2q35 DUPLICATION SYNDROME; SD1; SDTY1; syndactyly type 1, with or without craniosynostosis; syndactyly type I; zygodactyly 2
Parent terms: is a autosomal dominant disease; is a chromosomal duplication syndrome; is a syndactyly
